GO term: condensed chromosome
Species: Dictyostelium discoideum
Database: Gene Ontology annotations
Description: A highly compacted molecule of DNA and associated proteins resulting in a cytologically distinct structure.
Identifier: GO:0000793
Parent terms: is a chromosome
Child terms with annotated genes: condensed chromosome, centromeric region (33); condensed nuclear chromosome (12); Smc5-Smc6 complex (5)
Aspect: cellular component
Evidence codes: IBA biological aspect of ancestor; IDA direct assay; IEA electronic annotation

Genes annotated directly (2):
- icpA (inner centromere protein, ARK binding region family protein): colocalizes with, IDA PMID:16339076
- smc2 (structural maintenance of chromosome protein): is active in, IBA | located in, IEA

Genes annotated directly: is active in, IBA (4):
DDB_G0268216, DDB_G0279329, DDB_G0275129, DDB_G0281419

Further genes annotated to more specific terms (50):
DDB_G0278701, DDB_G0279231, DDB_G0284147, rad50, H3c, DDB_G0273727, DDB_G0293620, DDB_G0279597, DDB_G0269498, DDB_G0276805, mad1, DDB_G0293300, H3b, spc25, DDB_G0279553, hop2, aurK, smc5, DDB_G0279531, ndc80, mps1, rad9, DDB_G0287675, plk, DDB_G0273139,
bub1, nudE, hus1, bub3, DDB_G0273611, H3a, DDB_G0293984, DDB_G0281991, H3v1, DDB_G0270150, rad1, DDB_G0274195, smc6, mnd1, DDB_G0289341, DDB_G0273201, mtaA, DDB_G0278587, tacc1, DDB_G0288725, eb1, prpf4B, DDB_G0291285, DDB_G0288367, H3v2
